# ceramide translocation

Organism: Canis lupus familiaris
Source: Gene Ontology annotations
Aspect: biological process
Evidence codes: IBA biological aspect of ancestor; IEA electronic annotation

The movement of a ceramide molecule from one leaflet of a membrane bilayer to the opposite leaflet.

Genes annotated directly (1):
- ABCB1 (ATP binding cassette subfamily B member 1): involved in, IBA; IEA

Identifier: GO:0099040
Parent terms: is a ceramide transport; is a sphingolipid translocation
